microRNA set: Highly expressed in Blastocyst derived
Species: Mus musculus
Database: miEAA, Cellular miRNAome Highly expressed mature

microRNAs (13):
- mmu-miR-99b-5p
- mmu-miR-21a-5p
- mmu-miR-302d-3p
- mmu-miR-302a-5p
- mmu-miR-26a-5p
- mmu-miR-22-3p
- mmu-miR-148a-3p
- mmu-miR-92a-3p
- mmu-miR-92b-3p
- mmu-miR-302b-3p
- mmu-miR-191-5p
- mmu-miR-302a-3p
- mmu-miR-10a-5p
